Organism: Mus musculus
Source: miEAA, NPInter mature

microRNAs (40):
- mmu-miR-103-3p
- mmu-miR-106a-5p
- mmu-miR-106b-3p
- mmu-miR-107-3p
- mmu-miR-1197-3p
- mmu-miR-147-3p
- mmu-miR-17-3p
- mmu-miR-1906
- mmu-miR-1954
- mmu-miR-19a-3p
- mmu-miR-19b-3p
- mmu-miR-203-3p
- mmu-miR-20a-3p
- mmu-miR-20b-3p
- mmu-miR-302a-3p
- mmu-miR-30a-3p
- mmu-miR-30b-3p
- mmu-miR-30c-2-3p
- mmu-miR-30d-5p
- mmu-miR-30e-3p
- mmu-miR-325-3p
- mmu-miR-338-3p
- mmu-miR-34c-3p
- mmu-miR-361-5p
- mmu-miR-384-3p
- mmu-miR-410-3p
- mmu-miR-448-3p
- mmu-miR-466h-5p
- mmu-miR-466j
- mmu-miR-467e-3p
- mmu-miR-467h
- mmu-miR-654-3p
- mmu-miR-669h-3p
- mmu-miR-669i
- mmu-miR-669j
- mmu-miR-669k-3p
- mmu-miR-704
- mmu-miR-802-5p
- mmu-miR-93-3p
- mmu-miR-96-5p

microRNA set: Cav1
